Organism: Homo sapiens
Source: miEAA, TransmiR Transcription factors precursor

microRNAs (460):
hsa-let-7g hsa-let-7i hsa-mir-101-2 hsa-mir-10393 hsa-mir-10396a hsa-mir-10397 hsa-mir-10398 hsa-mir-103a-1 hsa-mir-103a-2 hsa-mir-10522 hsa-mir-106b hsa-mir-1180 hsa-mir-1200 hsa-mir-1207 hsa-mir-12119 hsa-mir-12120 hsa-mir-12127 hsa-mir-12130 hsa-mir-12136 hsa-mir-1226 hsa-mir-1227 hsa-mir-1234 hsa-mir-1248 hsa-mir-1255a hsa-mir-1273c
hsa-mir-1276 hsa-mir-1277 hsa-mir-1278 hsa-mir-128-1 hsa-mir-1284 hsa-mir-1285-1 hsa-mir-1288 hsa-mir-1294 hsa-mir-1296 hsa-mir-1302-10 hsa-mir-1302-11 hsa-mir-1302-2 hsa-mir-1302-3 hsa-mir-1302-4 hsa-mir-1302-9 hsa-mir-1303 hsa-mir-1306 hsa-mir-1307 hsa-mir-141 hsa-mir-146a hsa-mir-151a hsa-mir-153-1 hsa-mir-1537 hsa-mir-1538 hsa-mir-1539
hsa-mir-154 hsa-mir-155 hsa-mir-15b hsa-mir-16-2 hsa-mir-17 hsa-mir-185 hsa-mir-186 hsa-mir-18a hsa-mir-191 hsa-mir-1913 hsa-mir-1914 hsa-mir-1915 hsa-mir-193b hsa-mir-196a-2 hsa-mir-1976 hsa-mir-19a hsa-mir-19b-1 hsa-mir-200c hsa-mir-20a hsa-mir-21 hsa-mir-2110 hsa-mir-2116 hsa-mir-22 hsa-mir-2277 hsa-mir-2278
hsa-mir-23a hsa-mir-23b hsa-mir-24-1 hsa-mir-24-2 hsa-mir-25 hsa-mir-26b hsa-mir-27a hsa-mir-27b hsa-mir-28 hsa-mir-2909 hsa-mir-29b-2 hsa-mir-29c hsa-mir-3064 hsa-mir-30c-1 hsa-mir-30e hsa-mir-3115 hsa-mir-3121 hsa-mir-3122 hsa-mir-3128 hsa-mir-3130-2 hsa-mir-3134 hsa-mir-3136 hsa-mir-3137 hsa-mir-3138 hsa-mir-3140
hsa-mir-3142 hsa-mir-3143 hsa-mir-3145 hsa-mir-3146 hsa-mir-3147 hsa-mir-3150a hsa-mir-3150b hsa-mir-3153 hsa-mir-3157 hsa-mir-3160-1 hsa-mir-3162 hsa-mir-3165 hsa-mir-3170 hsa-mir-3175 hsa-mir-3176 hsa-mir-3183 hsa-mir-3188 hsa-mir-3198-2 hsa-mir-3199-2 hsa-mir-32 hsa-mir-324 hsa-mir-335 hsa-mir-339 hsa-mir-33a hsa-mir-33b
hsa-mir-342 hsa-mir-34b hsa-mir-34c hsa-mir-3605 hsa-mir-3609 hsa-mir-361 hsa-mir-3610 hsa-mir-3611 hsa-mir-3614 hsa-mir-3618 hsa-mir-3648-2 hsa-mir-3649 hsa-mir-3651 hsa-mir-3652 hsa-mir-3654 hsa-mir-3655 hsa-mir-365a hsa-mir-3662 hsa-mir-3665 hsa-mir-3674 hsa-mir-3680-1 hsa-mir-3680-2 hsa-mir-3684 hsa-mir-369 hsa-mir-3692
hsa-mir-377 hsa-mir-378d-2 hsa-mir-378e hsa-mir-378j hsa-mir-3908 hsa-mir-3909 hsa-mir-3910-2 hsa-mir-3912 hsa-mir-3913-1 hsa-mir-3913-2 hsa-mir-3915 hsa-mir-3917 hsa-mir-3918 hsa-mir-3925 hsa-mir-3940 hsa-mir-3941 hsa-mir-3942 hsa-mir-3978 hsa-mir-409 hsa-mir-410 hsa-mir-412 hsa-mir-424 hsa-mir-425 hsa-mir-4256 hsa-mir-4263
hsa-mir-4306 hsa-mir-4308 hsa-mir-4315-2 hsa-mir-4322 hsa-mir-4325 hsa-mir-4420 hsa-mir-4422 hsa-mir-4425 hsa-mir-4438 hsa-mir-4444-1 hsa-mir-4446 hsa-mir-4448 hsa-mir-4451 hsa-mir-4453 hsa-mir-4457 hsa-mir-4458 hsa-mir-4473 hsa-mir-4474 hsa-mir-4476 hsa-mir-4477b hsa-mir-4479 hsa-mir-4482 hsa-mir-4485 hsa-mir-4487 hsa-mir-4488
hsa-mir-4489 hsa-mir-4496 hsa-mir-4498 hsa-mir-4505 hsa-mir-4506 hsa-mir-4507 hsa-mir-4511 hsa-mir-4512 hsa-mir-4513 hsa-mir-4515 hsa-mir-4517 hsa-mir-4518 hsa-mir-4519 hsa-mir-4522 hsa-mir-4537 hsa-mir-4538 hsa-mir-4539 hsa-mir-4540 hsa-mir-4632 hsa-mir-4633 hsa-mir-4639 hsa-mir-4646 hsa-mir-4648 hsa-mir-4649 hsa-mir-4651
hsa-mir-4653 hsa-mir-4655 hsa-mir-4657 hsa-mir-4659a hsa-mir-4659b hsa-mir-4660 hsa-mir-4666a hsa-mir-4673 hsa-mir-4674 hsa-mir-4677 hsa-mir-4685 hsa-mir-4687 hsa-mir-4688 hsa-mir-4700 hsa-mir-4706 hsa-mir-4714 hsa-mir-4716 hsa-mir-4727 hsa-mir-4730 hsa-mir-4736 hsa-mir-4738 hsa-mir-4748 hsa-mir-4750 hsa-mir-4755 hsa-mir-4762
hsa-mir-4781 hsa-mir-4782 hsa-mir-4785 hsa-mir-4795 hsa-mir-4796 hsa-mir-4797 hsa-mir-4799 hsa-mir-4802 hsa-mir-4804 hsa-mir-484 hsa-mir-486-1 hsa-mir-486-2 hsa-mir-492 hsa-mir-496 hsa-mir-4999 hsa-mir-5001 hsa-mir-5004 hsa-mir-5006 hsa-mir-5009 hsa-mir-5010 hsa-mir-503 hsa-mir-5047 hsa-mir-5087 hsa-mir-5088 hsa-mir-5090
hsa-mir-5091 hsa-mir-5093 hsa-mir-5094 hsa-mir-5188 hsa-mir-5192 hsa-mir-5195 hsa-mir-5196 hsa-mir-541 hsa-mir-548aa-2 hsa-mir-548al hsa-mir-548ar hsa-mir-548at hsa-mir-548aw hsa-mir-548c hsa-mir-548d-1 hsa-mir-548f-5 hsa-mir-548h-2 hsa-mir-548l hsa-mir-548n hsa-mir-548p hsa-mir-548t hsa-mir-548u hsa-mir-548z hsa-mir-550a-1 hsa-mir-550a-3
hsa-mir-553 hsa-mir-5571 hsa-mir-5582 hsa-mir-5587 hsa-mir-562 hsa-mir-568 hsa-mir-5680 hsa-mir-5690 hsa-mir-5692c-2 hsa-mir-5696 hsa-mir-5697 hsa-mir-570 hsa-mir-5706 hsa-mir-5708 hsa-mir-576 hsa-mir-577 hsa-mir-5787 hsa-mir-579 hsa-mir-580 hsa-mir-581 hsa-mir-583 hsa-mir-586 hsa-mir-591 hsa-mir-593 hsa-mir-606
hsa-mir-6079 hsa-mir-6081 hsa-mir-611 hsa-mir-612 hsa-mir-6125 hsa-mir-613 hsa-mir-6132 hsa-mir-6133 hsa-mir-620 hsa-mir-625 hsa-mir-626 hsa-mir-628 hsa-mir-629 hsa-mir-632 hsa-mir-637 hsa-mir-638 hsa-mir-640 hsa-mir-642b hsa-mir-647 hsa-mir-648 hsa-mir-6501 hsa-mir-6505 hsa-mir-6506 hsa-mir-6508 hsa-mir-6509
hsa-mir-6511a-2 hsa-mir-6512 hsa-mir-6513 hsa-mir-6514 hsa-mir-652 hsa-mir-6529 hsa-mir-656 hsa-mir-658 hsa-mir-659 hsa-mir-661 hsa-mir-663a hsa-mir-671 hsa-mir-6719 hsa-mir-6728 hsa-mir-6731 hsa-mir-6732 hsa-mir-6737 hsa-mir-6738 hsa-mir-6746 hsa-mir-6748 hsa-mir-6749 hsa-mir-675 hsa-mir-6750 hsa-mir-6751 hsa-mir-6755
hsa-mir-6758 hsa-mir-6759 hsa-mir-6766 hsa-mir-6769a hsa-mir-6774 hsa-mir-6776 hsa-mir-6777 hsa-mir-6782 hsa-mir-6784 hsa-mir-6787 hsa-mir-6789 hsa-mir-6791 hsa-mir-6793 hsa-mir-6796 hsa-mir-6800 hsa-mir-6802 hsa-mir-6803 hsa-mir-6804 hsa-mir-6806 hsa-mir-6810 hsa-mir-6813 hsa-mir-6821 hsa-mir-6822 hsa-mir-6831 hsa-mir-6832
hsa-mir-6836 hsa-mir-6839 hsa-mir-6840 hsa-mir-6844 hsa-mir-6846 hsa-mir-6847 hsa-mir-6848 hsa-mir-6849 hsa-mir-6852 hsa-mir-6853 hsa-mir-6854 hsa-mir-6859-1 hsa-mir-6859-3 hsa-mir-6864 hsa-mir-6865 hsa-mir-6866 hsa-mir-6874 hsa-mir-6878 hsa-mir-6882 hsa-mir-6883 hsa-mir-6886 hsa-mir-6889 hsa-mir-6892 hsa-mir-6894 hsa-mir-6895
hsa-mir-7-1 hsa-mir-7107 hsa-mir-7108 hsa-mir-7109 hsa-mir-7111 hsa-mir-7114 hsa-mir-760 hsa-mir-761 hsa-mir-762 hsa-mir-766 hsa-mir-7705 hsa-mir-7846 hsa-mir-7847 hsa-mir-7852 hsa-mir-7856 hsa-mir-8055 hsa-mir-8066 hsa-mir-8069-2 hsa-mir-8072 hsa-mir-8075 hsa-mir-8085 hsa-mir-9-2 hsa-mir-922 hsa-mir-92a-1 hsa-mir-93
hsa-mir-935 hsa-mir-937 hsa-mir-939 hsa-mir-941-1 hsa-mir-941-2 hsa-mir-941-3 hsa-mir-941-4 hsa-mir-941-5 hsa-mir-942 hsa-mir-95

microRNA set: BCL6
